CGGBP1 (CGG triplet repeat binding protein 1)
Homo sapiens, ChEA3 tissue library, other lower GI

Content: genes co-expressed with the factor in samples of this tissue

Co-expressed genes (300):
BMI1, FBXO11, SLC25A36, IPO7, ZNF770, ZBTB33, FMR1, ZDHHC17, BBS10, TTC14, FAM8A1, FAR1, TMEM123, GABPA, SRSF10, RNF146, CBFB, CCNJ, UBA5, EPM2AIP1, SCOC, SRP9, FAM76B, DCUN1D4, ZRANB2,
TMEM263, ZBTB26, PURB, SLC25A40, MTX3, DCAF17, PPP1CB, ZBTB6, MYSM1, SRSF1, NFYB, TRAPPC13, RB1, TIGD7, RANBP6, SLC25A46, UBA3, PCMTD2, MICU2, QKI, GNPDA2, GTF2A1, DCK, NXT2, NUDT21,
CMTR2, AP1S2, POLI, VPS26A, ORMDL1, SYNCRIP, ZNF354C, BCLAF1, SFPQ, CPNE3, YAP1, CNOT6, MANEA, TMX3, ZNF117, IMPACT, MBTD1, AGL, LANCL1, ELMOD2, TRUB1, NDFIP1, IFT80, FAM199X, RRM2B,
RP3-468K18.6, ACTR2, CTD-2623N2.3, TRAPPC6B, RAD23B, MARCHF5, TIA1, PRPF39, SMIM13, LEMD3, RNF139, SMARCAD1, PCMTD1, MIS12, TRIM60P18, PAIP1, ZNF24, CREBZF, XPO1, PPP4R3B, TWF1, ZNF25, C2CD5, LYSMD3, PAN3,
RP11-611L7.2, AZIN1, PRKAR1A, TSLIG3B, PCNP, CHIC1, GOLT1B, ATAD1, PHF10, ZNF146, FGFR1OP2, GXYLT1, FAM13B, PRDM10, ARL15, UBE2D3, SPCS3, DDX6, PTAR1, CPSF6, UBE2E1, EFCAB7, GOPC, PDCD6IP, PPP3R1,
RBAK, ZXDB, ETAA1, HNRNPK, HS2ST1, BIVM, CCDC82, RCOR3, RBM18, C18orf54, SOCS4, GOLGA8J, RCHY1, TAF5, CDC50A, IGIP, POT1, ZNF878, CLDN12, INTS2, TAS2R20, RAB5A, SMARCA5, ZBTB1, HP1BP3,
NEDD1, B3GALNT1, ZNF326, FBXO3, GTF2H2C_2, COPS2, CATSPERE, ZNF449, WDR26, TMED10, ATG4C, FOXD4L5, SLC22A15, FKTN, ABCE1, RP11-724O16.1, CTD-2561J22.2, CD46, SRSF6, AC008914.1, ZHX1, AC069282.6, HMGN1, ZFP1, UHMK1,
BNIP2, STT3B, RANP4, RPE, SYPL1, ZNF92, MBLAC2, THOC1, CAPZA1, SLC30A9, ZNF182, CALM2P2, RBM26, LIG4, STAM2, RWDD4, TRMT1L, ZNF300, DSCC1, ERGIC2, RP11-488L18.4, RIMOC1, SGPP1, G3BP1, FBXL3,
CASD1, STXBP3, ZBTB41, DDX17, ARMCX3, CPOX, VN1R83P, ZMYND11, INTS6L, RAB14, NAA30, SNX14, UBA6, CYYR1, PNRC2, YTHDC2, NFYA, DIMT1, HECTD2, ZNF655, RP11-562I5.1, HAUS6, AGPS, USP1, ZNF726,
PDIK1L, TRMT13, OSTCP1, TMED7, ZFP2, VAMP4, BIRC2, TASOR, ALG6, PAX6, HNRNPA3, CARNMT1, BCAS2, SIRT1, NHLRC3, ELOCP19, LRRC70, UFM1, NUP54, HNRNPH1, SS18, DDX3X, RP13-210D15.8, NUFIP2, TBC1D15,
SPIN3, LZTFL1, GPR180, CTAGE7P, DPY19L2P1, TNPO1, CH17-258A22.4, GASK1B, TUBE1, MSL2, IREB2, BPNT2, SMIM17, VN1R81P, FEM1C, BORA, TRPC1, RP11-686D22.3, RP11-242D8.2, RP11-255H23.5, DCUN1D1, ZNF572, LRRC40, FUBP1, MARCHF7,
ZNF670, RBM27, ARF6, USPL1, VAMP7, DPP8, PRKD3, DDHD2, WSB1, TMEM167A, PPP3CB, YWHAZ, ANKRD13C, ETV3, TMEM168, TNKS2, DPY19L3, RP11-517P14.7, ARPP19, SAR1A, NOXRED1, RP11-478C6.6, RMP64, GOLGA8N, ZNF107
